# Holt-Oram syndrome

Organism: Xenopus laevis
Source: Alliance of Genome Resources disease annotations
Evidence codes: IEA electronic annotation

A syndrome characterized by congenital anomalies located in heart and located in upper limb.

Associated genes (4):
- sall4.L (spalt-like transcription factor 4 L homeolog): implicated via orthology, IEA based on SALL4 (Hsa)
- sall4.S (spalt-like transcription factor 4 S homeolog): implicated via orthology, IEA based on SALL4 (Hsa)
- tbx5.L (T-box 5 L homeolog): implicated via orthology, IEA based on TBX5 (Hsa)
- tbx5.S (T-box 5 S homeolog): implicated via orthology, IEA based on TBX5 (Hsa)

Identifier: DOID:0060468
Synonyms: atriodigital dysplasia; Atrio-Digital Syndrome; Cardiac-Limb Syndrome; Cervico-Oculo-Acoustic Syndrome; CervicoOculoAcoustic Syndrome; Heart-hand syndrome
Parent terms: is a autosomal dominant disease; is a congenital heart disease; is a atrial heart septal defect; is a syndrome; is a Congenital Upper Extremity Deformities; is a Multiple Abnormalities; is a Lower Extremity Deformities, Congenital
